GOMF_SYMPORTER_ACTIVITY
Mus musculus, MSigDB 2026.2.Mm, GO molecular function

symporter activity

Exact source: GO:0015293

Members (128):
Ctns Slc6a11 Slc15a4 Slc23a2 Slc1a4 Mfsd2a Slc6a20b Slc10a4 Slc4a10 Slc5a12 Slc28a2b Slc1a2 Slc45a2 Slc17a3 Slc6a14 Slc20a2 Mfsd12 Slc25a18 Slc2a4 Slc1a1 Slc38a3 Slc6a3 Slc46a1 Slc5a9 Slc38a2
Slc12a1 Slc39a6 Slc10a6 Mfsd4b5 Slc25a22 Slc34a3 Slc28a1 Slc6a12 Slc45a1 Slc10a5 Slc17a4 Slc12a6 Slc36a2 Slc15a2 Slc6a2 Slc28a3 Slc6a9 Slc6a13 Slc17a5 Slc34a2 Slc4a4 Slc17a1 Slc22a1 Slc28a2 Slc5a10
Slc15a1 Slc4a9 Slc13a4 Slc38a4 Slc13a1 Slc12a7 Slc4a5 Slc34a1 Slc16a7 Slc6a17 Slc6a15 Slc13a3 Slc6a8 Slc16a3 Slc12a2 Slc6a1 Slc13a5 Slc6a6 Slc5a1 Slc17a8 Slc10a3 Slc6a19 Slc11a2 Slc2a13 Slc39a5
Slc38a7 Slc5a4b Slc4a7 Slc6a5 Slc10a2 Slc45a3 Slc6a7 Slc23a1 Slc4a8 Slc16a1 Slc5a5 Slc12a3 Slc1a7 Slc1a5 Slc10a1 Slc12a5 Slc6a20a Slc5a11 Slc13a2 Slc5a2 Slc17a6 Slc38a1 Slc12a8 Slc18a2 Spns1
Slc5a4a Slc25a3 Slc12a4 Slc29a1 Slc17a2 Slc36a3 Slc12a9 Slc39a8 Slc18a1 Slc5a6 Slc1a3 Slc5a3 Slc5a7 Slc1a6 Slc22a3 Slc45a4 Slc17a7 Slc39a14 Slc26a11 Slc39a12 Slc6a18 Slc39a10 Slc36a1 Slc6a4 Slc39a4
Slc20a1 Slc5a8 Mfsd2b
